Gene list: regulation of dendrite extension (GO:1903859)
Species: Caenorhabditis elegans
Database: WormEnrichr library GO Biological Process AutoRIF Predicted zscore
Set type: genes predicted for the term from their co-expression with genes already linked to it

Genes (200):
rhgf-2, K09F5.6, T28D6.4, C05E11.3, unc-73, ifa-3, nlr-1, col-76, B0393.5, C09F5.1, chts-1, lgl-1, wrk-1, marc-4, jmjd-3.1, ncx-3, F26F12.3, ldb-1, fmil-1, tag-273, F42C5.9, zfp-1, cfz-2, F28E10.1, crb-1,
toca-1, plx-2, alg-1, clec-78, C29H12.6, F57A8.1, dlg-1, dep-1, clc-8, C08G9.2, ddr-1, egl-30, F54E4.3, ptp-1, fln-2, syg-1, miz-1, cdh-3, afd-1, syd-2, F47G4.4, egl-46, zag-1, hlb-1, F07A5.4,
F38B6.6, dip-2, ajm-1, bam-2, syg-2, jac-1, gei-13, chd-3, mab-20, efn-2, R03H10.2, ceh-6, pros-1, grdn-1, rga-2, rrc-1, F33G12.6, Y67D8C.9, sad-1, dpy-21, ced-11, din-1, aat-3, ebax-1, frm-5.1,
syd-9, twk-11, kal-1, dyf-7, agr-1, exc-7, dys-1, dpy-17, cwn-2, atf-2, W03G11.4, rsf-1, magi-1, zig-10, lin-17, bicd-1, osg-1, C11E4.6, madd-2, unc-44, hbl-1, mig-10, ceh-20, magu-3, ptp-3,
T19C4.1, let-526, gldi-7, chd-7, daf-19, eva-1, nep-16, cdh-9, F10G8.8, ttbk-7, hst-3.2, spc-1, unc-129, tol-1, mig-15, syd-1, sup-37, C16H3.3, unc-5, clc-6, ncam-1, B0198.3, ceh-48, fmi-1, ddr-2,
igcm-1, F14B4.1, cdh-1, Y64G10A.7, gogo-1, lad-2, klc-2, lron-11, fhod-1, egl-19, bug-1, atgp-1, ZK287.1, pha-4, nab-1, F52G3.1, zfh-2, che-3, unc-70, dsh-1, ten-1, W01C8.5, slo-1, Y39G10AR.11, tmc-2,
apa-2, sax-3, hmr-1, shn-1, col-121, F11D5.1, apl-1, hum-4, ptr-25, C06B8.7, inx-5, vab-3, tsp-17, ttyh-1, C02B10.3, rig-3, unc-83, unc-115, cam-1, zoo-1, magu-4, rig-1, unc-6, aex-3, nsy-4,
ptrn-1, ccep-290, rpm-1, ptrg-1, pqn-73, ttx-1, C35E7.4, lrch-1, tag-278, cbp-1, F25F8.1, max-1, Y73F8A.5, sdn-1, lin-59, mig-6, dex-1, ltd-1, F53B3.5, dgn-1, F43B10.1, set-19, F46H5.4, cutl-28, acy-1
